KIRREL3-AS3 (Homo sapiens): relations recorded in curated interaction databases

KIRREL3-AS3 interacts with FBXO7 (BioGRID) [PMID 27503909]; PSMA3 (IntAct/BioGRID) [PMID 25416956].